# proline:sodium symporter activity (GO:0005298)

Organism: Mus musculus
Source: miEAA, GO Annotations indirect mature

microRNAs (25):
mmu-miR-10a-5p, mmu-miR-10b-5p, mmu-miR-1195, mmu-miR-15a-5p, mmu-miR-181a-5p, mmu-miR-1843a-3p, mmu-miR-1949, mmu-miR-26a-5p, mmu-miR-297a-5p, mmu-miR-3082-5p, mmu-miR-3089-5p, mmu-miR-30e-5p, mmu-miR-339-5p, mmu-miR-344-3p, mmu-miR-344c-3p, mmu-miR-34b-5p, mmu-miR-425-5p, mmu-miR-431-5p, mmu-miR-665-3p, mmu-miR-669e-5p, mmu-miR-694, mmu-miR-706, mmu-miR-759, mmu-miR-7b-5p, mmu-miR-804
